Organism: Schizosaccharomyces pombe
Source: PomBase single-locus phenotype annotations

Genes whose perturbation gives this phenotype (5):
- gcn1 (translation initiation regulator Gcn1): gcn1delta (deletion, Western blot assay) PMID:28771613
- gcn2 (eIF2 alpha kinase Gcn2): gcn2delta (deletion, Western blot assay) PMID:28771613
- mcs4 (response regulator Mcs4): mcs4-D412N (amino_acid_mutation, Not assayed or wild type, Western blot assay) PMID:11179424
- ssp1 (calcium/calmodulin-dependent (CaMKK) protein kinase Ssp1): ssp1delta (deletion, Western blot assay) PMID:28600551
- wis1 (mitogen-activated protein kinase kinase Wis1): wis1delta (deletion, Western blot assay) PMID:8649397; wis1delta (deletion, Western blot assay) PMID:9614178; wis1-AA (amino_acid_mutation, Not assayed or wild type, Western blot assay) PMID:9614178

Phenotype: abolished protein phosphorylation during cellular response to hydrogen peroxide
A cellular process phenotype observed in the vegetative growth phase of the life cycle in which the phosphorylation of one or more specific proteins, or of specific protein sites, does not occur during a cellular response to hydrogen peroxide.
Identifier: FYPO:0006232
Synonyms: abolished protein phosphorylation during cellular response to H2O2; abolished protein phosphorylation during cellular response to hydrogen peroxide during vegetative growth; protein phosphorylation abolished during cellular response to hydrogen peroxide
Parent terms: is a abolished protein phosphorylation during vegetative growth
